GO term: positive regulation of cellular response to heat
Species: Homo sapiens
Database: Gene Ontology annotations
Description: Any process that activates or increases the frequency, rate or extent of cellular response to heat.
Identifier: GO:1900036
Synonyms: activation of cellular response to heat stress; positive regulation of cellular response to heat stress; up regulation of cellular response to heat stress; up-regulation of cellular response to heat stress; upregulation of cellular response to heat stress
Parent terms: is a positive regulation of cellular process; is a positive regulation of response to stimulus; is a regulation of cellular response to heat
Regulates: positively regulates cellular response to heat
Aspect: biological process
Evidence codes: IMP mutant phenotype

Genes annotated directly (1):
- IER5 (immediate early response 5): involved in, IMP PMID:26496226
